Organism: Mus musculus
Source: Gene Ontology annotations
Aspect: biological process
Evidence codes: IGI genetic interaction; IMP mutant phenotype

Genes annotated directly (3):
- Ctnnb1 (catenin beta 1): acts upstream of or within, IMP PMID:19686689; IMP PMID:19805295
- Wnt2 (WNT family member 2): acts upstream of or within, IGI with Wnt2b PMID:19686689
- Wnt2b (wingless-type MMTV integration siteWNT): acts upstream of or within, IGI with Wnt2 PMID:19686689

GO term: lung induction
The close range interaction of two or more cells or tissues that causes the cells of the foregut to change their fates and specify the development of the lung.
Identifier: GO:0060492
Parent terms: is a organ induction; is a regulation of embryonic development; is a regulation of branching involved in lung morphogenesis
Regulates: positively regulates lung field specification
